absent Tomes' process
Mus musculus, Mouse Genome Informatics, Mammalian Phenotype annotations of single-gene genotypes

failure to form the pyramidal extension at the apical pole of a secretory ameloblast that plays an important role in organizing the enamel crystals into a complex network of rod (prism) and interrod enamel

Identifier: MP:0030514
Synonyms: absent Tomes' processes
Parent terms: is a abnormal Tomes' process morphology

Genes whose perturbation gives this phenotype (1):
- Enam (enamelin): Enam<tm1.1Jcch>/Enam<tm1.1Jcch> PMID:24603688
